Organism: Homo sapiens
Source: Alliance of Genome Resources disease annotations
Evidence codes: IAGP association of genotype and phenotype; IEA electronic annotation

Associated genes (1):
- ADAM10 (ADAM metallopeptidase domain 10): implicated, IAGP | implicated via orthology, IEA based on kuz (Dme)

Disease: Alzheimer's disease 18
An Alzheimer's disease that has material basis in a mutation in the ADAM10 gene on chromosome 15q21.
Identifier: DOID:0110050
Synonyms: AD18; Alzheimer's disease 18, late onset; Alzheimer disease 18; late-onset Alzheimer disease-18
Parent terms: is a monogenic disease; is a Alzheimer's disease
